microRNA: gga-miR-144-5p
Species: Gallus gallus
Database: miRDB v6.0
Method: targets predicted by MirTarget, scored from 50 to 100; a score above 80 is most likely real

Predicted targets, score 80 to 90 (19):
- CCNY (cyclin Y)
- CYTL1 (cytokine like 1)
- EFCAB1 (EF-hand calcium binding domain 1)
- FKBP9 (FK506 binding protein 9)
- GDI1 (GDP dissociation inhibitor 1)
- HACL1 (2-hydroxyacyl-CoA lyase 1)
- HSPB11 (heat shock protein family B (small) member 11)
- INO80D (INO80 complex subunit D)
- MPP7 (membrane palmitoylated protein 7)
- NEK2 (NIMA related kinase 2)
- POT1 (protection of telomeres 1)
- PTPRM (protein tyrosine phosphatase, receptor type M)
- SMARCA2 (SWI/SNF related, matrix associated, actin dependent regulator of chromatin, subfamily a, member 2)
- SPTSSA (serine palmitoyltransferase small subunit A)
- TASL (TLR adaptor interacting with endolysosomal SLC15A4)
- ZDHHC15 (zinc finger DHHC-type containing 15)
- ZMYND8 (zinc finger MYND-type containing 8)
- ZNF654 (zinc finger protein 654)
- ZSWIM6 (zinc finger SWIM-type containing 6)

Predicted targets, score 90 to 100 (3):
CAMKMT, RBFOX1, SAXO2

Transcript models since retired from RefSeq, score 80 or more (13):
XM_004945336, XM_004945338, XM_004945340, XM_015280903, XM_015285552, XM_015289948, XM_015294589, XM_015294593, XM_015294594, XM_015294595, XM_015296701, XM_015297817, XM_418657
